negative regulation of inflammatory response to antigenic stimulus
Canis lupus familiaris, Gene Ontology annotations

Any process that stops, prevents, or reduces the frequency, rate, or extent of an inflammatory response to an antigenic stimulus.

Identifier: GO:0002862
Synonyms: down regulation of inflammatory response to antigenic stimulus; down-regulation of inflammatory response to antigenic stimulus; downregulation of inflammatory response to antigenic stimulus
Parent terms: is a regulation of inflammatory response to antigenic stimulus; is a negative regulation of inflammatory response; is a negative regulation of immune response
Regulates: negatively regulates inflammatory response to antigenic stimulus
Child terms with annotated genes: negative regulation of acute inflammatory response to antigenic stimulus (1)
Aspect: biological process
Evidence codes: IEA electronic annotation

Genes annotated directly (3):
- MKRN2 (makorin ring finger protein 2): involved in, IEA
- NLRP6 (NLR family pyrin domain containing 6): involved in, IEA
- PSMB4 (proteasome 20S subunit beta 4): involved in, IEA

Further genes annotated to more specific terms (1):
- SELENOS (selenoprotein S)
